EMG: neuropathic changes
Homo sapiens, Human Phenotype Ontology gene annotations

The presence of characteristic findings of denervation on electromyography (fibrillations, positive sharp waves, and giant motor unit potentials).

Identifier: HP:0003445
Synonyms: EMG: neurogenic abnormalities; EMG: neurogenic changes; EMG: neurogenic findings
Parent terms: is a EMG abnormality
Child terms with annotated genes: EMG: chronic denervation signs (28)

Genes with this phenotype in their diseases (36):
- VPS13A (vacuolar protein sorting 13 homolog A): Choreoacanthocytosis (ORPHA:2388, frequent)
- PNPT1 (polyribonucleotide nucleotidyltransferase 1): Spinocerebellar ataxia type 25 (ORPHA:101111, frequent)
- SYNE1 (spectrin repeat containing nuclear envelope protein 1): Autosomal recessive ataxia, Beauce type (ORPHA:88644, occasional)
- WSB2 (WD repeat and SOCS box containing 2): Luo-Agrawal neurodevelopmental syndrome (OMIM:621552, 1/1)
- DYNC1H1 (dynein cytoplasmic 1 heavy chain 1): autosomal dominant childhood-onset proximal spinal muscular atrophy without contractures (OMIM:158600)
- GJB1 (gap junction protein beta 1): X-linked progressive cerebellar ataxia (ORPHA:1175, frequent)
- VCP (valosin containing protein): Spastic paraplegia-Paget disease of bone syndrome (ORPHA:329475, obligate); Inclusion body myopathy with Paget disease of bone and frontotemporal dementia (ORPHA:52430, occasional)
- NEB (nebulin): nemaline myopathy 2 (OMIM:256030)
- HSPB1 (heat shock protein family B (small) member 1): neuronopathy, distal hereditary motor, type 2B (OMIM:608634); Autosomal dominant Charcot-Marie-Tooth disease type 2F (ORPHA:99940, very frequent)
- ANO5 (anoctamin 5): Anoctamin-5-related limb-girdle muscular dystrophy R12 (ORPHA:206549, frequent)
- TPP1 (tripeptidyl peptidase 1): Childhood-onset autosomal recessive slowly progressive spinocerebellar ataxia (ORPHA:284324, occasional)
- SPG11 (SPG11 vesicle trafficking associated, spatacsin): Autosomal recessive spastic paraplegia type 11 (ORPHA:2822, frequent)
- CHCHD10 (coiled-coil-helix-coiled-coil-helix domain containing 10): Lower motor neuron syndrome with late-adult onset (ORPHA:276435, frequent)
- PMP22 (peripheral myelin protein 22): Acute inflammatory demyelinating polyradiculoneuropathy (ORPHA:98916, frequent)
- VRK1 (VRK serine/threonine kinase 1): pontocerebellar hypoplasia type 1A (OMIM:607596)
- VAPB (VAMP associated protein B and C): Autosomal dominant adult-onset proximal spinal muscular atrophy (ORPHA:209335, frequent); autosomal dominant adult-onset proximal spinal muscular atrophy (OMIM:182980)
- GDAP1 (ganglioside induced differentiation associated protein 1): Charcot-Marie-Tooth disease recessive intermediate A (OMIM:608340)
- IBA57 (iron-sulfur cluster assembly factor IBA57): Autosomal recessive spastic paraplegia type 74 (ORPHA:468661, frequent)
- HSPB8 (heat shock protein family B (small) member 8): myopathy, myofibrillar, 13, with rimmed vacuoles (OMIM:621078, 1/1); neuronopathy, distal hereditary motor, type 2A (OMIM:158590)
- GBF1 (golgi brefeldin A resistant guanine nucleotide exchange factor 1): Charcot-Marie-Tooth Disease, axonal, type 2GG (OMIM:606483, 6/7)
- HNRNPA2B1 (heterogeneous nuclear ribonucleoprotein A2/B1): Inclusion body myopathy with Paget disease of bone and frontotemporal dementia (ORPHA:52430, occasional)
- BAG3 (BAG cochaperone 3): autosomal dominant distal hereditary motor neuronopathy 15 (OMIM:621094, 6/7)
- ACTA1 (actin alpha 1, skeletal muscle): congenital myopathy 2a, typical, autosomal dominant (OMIM:161800)
- NDC1 (NDC1 transmembrane nucleoporin): neurodevelopmental disorder with achalasia, polyneuropathy, and alacrima (OMIM:621328, 1/1)
- HSPB3 (heat shock protein family B (small) member 3): neuronopathy, distal hereditary motor, type 2C (OMIM:613376, 2/2)
- ATP7A (ATPase copper transporting alpha): X-linked distal spinal muscular atrophy type 3 (OMIM:300489)
- HNRNPA1 (heterogeneous nuclear ribonucleoprotein A1): Inclusion body myopathy with Paget disease of bone and frontotemporal dementia (ORPHA:52430, occasional)
- IGHMBP2 (immunoglobulin mu DNA binding protein 2): autosomal recessive distal spinal muscular atrophy 1 (OMIM:604320)
- SMN1 (survival of motor neuron 1, telomeric): spinal muscular atrophy, type IV (OMIM:271150); spinal muscular atrophy, type 1 (OMIM:253300)
- UBA1 (ubiquitin like modifier activating enzyme 1): Infantile-onset X-linked spinal muscular atrophy (ORPHA:1145, very frequent)
- ARSA (arylsulfatase A): metachromatic leukodystrophy, juvenile form (OMIM:250100)
- LDB3 (LIM domain binding 3): myofibrillar myopathy 4 (OMIM:609452)
- NOP56 (NOP56 ribonucleoprotein): spinocerebellar ataxia type 36 (OMIM:614153)
- MYH7 (myosin heavy chain 7): MYH7-related skeletal myopathy (OMIM:160500)
- NEFH (neurofilament heavy chain): Charcot-Marie-Tooth disease axonal type 2CC (OMIM:616924, 4/4)
- PLEKHG5 (pleckstrin homology and RhoGEF domain containing G5): neuronopathy, distal hereditary motor, autosomal recessive 4 (OMIM:611067)

Further genes annotated to more specific terms (21):
ALS2, ASAH1, COL25A1, DCAF8, ERGIC1, FBXO38, HINT1, MFN2, MPV17, OPA1, PLA2G6, PRPS1, PSAP, SCO2, SCYL2, SH3TC2, SLC12A6, SMN2, SPG7, TBCE, TBCK
